Organism: Homo sapiens
Source: Harmonizome dataset Pathway Commons Protein-Protein Interactions
Set type: interacting protein
Association: protein-protein associations from low-throughput or high-throughput protein-protein interaction data
Measurement: association by data aggregation

Genes (181):
ACIN1, AFF1, AFF4, AHCTF1, AIFM1, ANAPC1, ANAPC2, ANAPC5, APOD, AZGP1, BAG2, BARHL1, CCAR1, CCNC, CCNT1, CCNT2, CCT3, CCT4, CDC23, CDK11B, CDK19, CDK8, CDK9, CHD9, CLU,
CMSS1, CTDP1, DCD, DDB1, DDX20, DDX21, DDX31, DDX39B, DDX3X, DDX50, DDX52, DICER1, DIMT1, DNAJA1, DNALI1, DNM2, EAF1, EAF2, EEF1A1, EIF4A1, ELL, ELL2, EPAS1, ERC1, ESR1,
ESR2, EXOC4, FBL, FXR2, GCN1, GPN3, HAUS7, HCFC1, HDAC6, HERC2, HGS, HNF4A, HNRNPF, HNRNPM, HSPA1L, HSPA9, HSPD1, IKBKG, IPO4, KANSL3, KPNA2, KPNA4, LMNA, LUC7L3, LZTR1,
MED1, MED10, MED11, MED12, MED13, MED13L, MED14, MED15, MED16, MED17, MED18, MED19, MED20, MED21, MED22, MED23, MED24, MED25, MED26, MED27, MED28, MED29, MED30, MED31, MED4,
MED6, MED8, MED9, MSH6, MYBBP1A, NOC4L, NOL8, NOLC1, NONO, NOP56, NOP58, NPM1, NUMA1, P3H1, P4HB, PARP1, PCBD2, PIP, PML, PNN, POLR2A, POLR2B, POLR2C, POLR2D, POLR2E,
POLR2F, POLR2G, POLR2H, POLR2I, POLR2J, POLR2K, POLR2L, PPIG, PRP4K, PRPF19, PTBP1, RANGAP1, RBFOX2, RBM39, RECQL5, RELA, RHOXF2, RNPS1, RPAP2, RSL1D1, RUVBL1, SMC4, SMN2, SNRPD1, SREBF1,
SRSF3, SUMO2, TAF1, TAF10, TAF15, TAF2, TAF4, TAF4B, TAF5, TAF6, TAF7, TARDBP, TCOF1, TMLHE, TMPO, TRIM15, TRIM29, TRMT112, TTN, U2SURP, UBAC1, UBB, UBC, UBE2I, UBR5,
UBTF, VDR, ZBTB9, ZCCHC10, ZNF281, ZSCAN1

Set: MED7
mediator complex subunit 7. The activation of gene transcription is a multistep process that is triggered by factors that recognize transcriptional enhancer sites in DNA. These factors work with co-activators to direct transcriptional initiation by the RNA polymerase II apparatus. The protein encoded by this gene is a subunit of the CRSP (cofactor required for SP1 activation) complex, which, along with TFIID, is required for efficient activation by SP1. This protein is also a component of other multisubunit complexes e.g. thyroid hormone receptor-(TR-) associated proteins which interact with TR and facilitate TR function on DNA templates in conjunction with initiation factors and cofactors. Two transcript variants encoding the same protein have been found for this gene. [provided by RefSeq, Jul 2008] (NCBI Entrez Gene Database, 9443)
Link: http://www.ncbi.nlm.nih.gov/gene/9443
